# oxidoreductase activity, acting on paired donors, with incorporation or reduction of molecular oxygen, reduced flavin or flavoprotein as one donor, and incorporation of one atom of oxygen

Organism: Saccharomyces cerevisiae S288C
Source: Gene Ontology annotations
Aspect: molecular function
Evidence codes: IEA electronic annotation; IMP mutant phenotype; NAS non-traceable author statement

Catalysis of an oxidation-reduction (redox) reaction in which hydrogen or electrons are transferred from reduced flavin or flavoprotein and one other donor, and one atom of oxygen is incorporated into one donor.

Genes annotated directly (1):
- COQ6 (putative N,N-dimethylaniline monooxygenase COQ6): enables, IMP PMID:21944752; IEA

Complexes and other annotated entities (1):
- CoQ biosynthetic complex: enables, NAS PMID:24406904

Further genes annotated to more specific terms (3):
ERG1, HMX1, ERG11

Identifier: GO:0016712
Parent terms: is a monooxygenase activity; is a oxidoreductase activity, acting on paired donors, with incorporation or reduction of molecular oxygen
Child terms with annotated genes: heme oxygenase (decyclizing) activity (1); squalene monooxygenase activity (1); sterol 14-demethylase activity (1)
